Disease: Larsen syndrome
Species: Homo sapiens
Database: GenCC gene-disease validity submissions
Identifier: MONDO:0007875

Genes (2):
- FLNB (filamin B): strong (autosomal dominant, Labcorp Genetics (formerly Invitae)) PMID:16648377 PMID:16801345; supportive (autosomal dominant, Orphanet); definitive (autosomal dominant, G2P) PMID:14991055 PMID:16648377
- GZF1 (GDNF inducible zinc finger protein 1): strong (autosomal recessive, Genomics England PanelApp) PMID:28475863
